Organism: Caenorhabditis elegans
Source: WormEnrichr library GO Cellular Component GeneRIF Predicted zscore
Set type: genes predicted for the term from their co-expression with genes already linked to it

Genes (200):
ani-1, ani-2, apc-1, ari-1.4, aspm-1, athp-1, athp-2, bltp-2, brf-1, C08F8.3, C27D9.1, C28A5.1, C30G12.6, C32D5.10, C49F5.6, C50B6.3, C50E3.5, C50F2.2, cbd-1, cdc-25.1, citk-2, cku-70, clk-2, cpb-3, crml-1,
ctf-4, cye-1, cyk-4, czw-1, D1044.6, deps-1, dgtr-1, dna-2, dnsn-1, dog-1, drp-1, drsh-1, dsb-2, dscc-1, duo-1, duo-3, dut-1, ect-2, efl-1, egg-3, emb-5, eri-1, F25G6.9, F26G1.1, F31F6.2,
F33E11.3, F40F8.11, F46B6.5, F54E12.2, F56C9.6, gla-3, gld-3, gldr-2, glh-3, glp-1, gon-14, gon-4, gsox-1, H04D03.2, har-2, hcp-1, hcp-2, hcp-4, herd-1, heri-1, him-1, him-17, hira-1, hpo-40, hrde-1,
hrpk-2, hsr-9, htp-3, icp-1, ifet-1, ima-1, ima-2, imb-3, ints-2, ints-7, isw-1, K09E3.7, K11H3.4, K12D12.5, klc-1, klp-19, let-99, lex-1, lotr-1, mbtr-1, mcm-10, mcm-2, mcm-3, mcm-4, mcm-7,
meg-4, mel-28, memi-1, memi-2, mes-4, mip-1, mip-2, mre-11, msh-2, msh-6, mut-7, nasp-2, nefr-1, nemp-1, nmy-2, nop-1, nos-1, npp-10, npp-14, npp-15, npp-21, npp-3, npp-6, npp-8, ntl-2.2,
oops-1, orc-1, orc-4, pash-1, pid-5, pig-1, plk-1, pold-1, pole-1, pqn-59, prg-1, puf-5, R06C7.2, R07B7.2, R119.1, rad-51, rad-54.L, rcor-1, rev-3, rga-3, rif-1.1, rmh-1, rod-1, rpn-2, rrf-3,
rsa-2, rtel-1, scc-1, sep-1, set-24, sin-3, smc-4, smc-5, smc-6, smgl-2, snpc-1.2, snpc-4, spd-2, spd-5, spt-16, srgp-1, sumv-1, sun-1, T05F1.2, T07C4.3, T16G12.6, T24D1.2, tbc-2, tbcd-1, tcab-1,
tim-1, trcs-2, ubq-1, ubr-5, ulp-2, usip-1, W06B4.1, wago-1, wdr-5.3, wee-1.3, wrn-1, xnd-1, xpf-1, Y24F12A.1, Y43E12A.3, Y53F4B.9, ythc-2, zen-4, zif-1, zim-3, ZK973.1, ztf-20, zwl-1, zyg-12, zyg-9

Gene set: nuclear chromosome part (GO:0044454)
